Organism: Saccharomyces cerevisiae
Source: YeastEnrichr library GO Biological Process 2018
Set type: genes annotated to a Gene Ontology biological process

Genes (68):
- RAT1 (ssRNA exonuclease RAT1)
- NCB2 (negative cofactor 2 transcription regulator complex subunit NCB2)
- GIS1 (histone demethylase GIS1)
- AFT1 (DNA-binding transcription factor AFT1)
- MAF1 (RNA polymerase III-inhibiting protein MAF1)
- IXR1 (DNA-binding transcription repressor IXR1)
- PGD1 (Pgd1p)
- BUR6 (negative cofactor 2 transcription regulator complex subunit BUR6)
- ASH1 (DNA-binding transcription repressor ASH1)
- FKH1 (forkhead family transcription factor FKH1)
- RAD23 (Rad23p)
- GCN4 (amino acid starvation-responsive transcription factor GCN4)
- MOD5 (tRNA dimethylallyltransferase)
- YPL216W (uncharacterized protein)
- YGR122W (uncharacterized protein)
- IZH2 (PAQR-type receptor)
- BMH1 (14-3-3 family protein BMH1)
- GZF3 (Gzf3p)
- SRB7 (Srb7p)
- FRA1 (aminopeptidase P)
- SUT1 (Sut1p)
- SIN4 (Sin4p)
- SPP41 (Spp41p)
- RAD4 (Rad4p)
- HTB1 (histone H2B)
- RPH1 (Rph1p)
- RPN4 (stress-regulated transcription factor RPN4)
- PRR2 (serine/threonine protein kinase PRR2)
- FAP1 (Fap1p)
- CUP9 (Cup9p)
- CBF1 (Cbf1p)
- SUM1 (Sum1p)
- REG1 (protein phosphatase regulator REG1)
- MCM1 (transcription factor MCM1)
- MIG2 (Mig2p)
- YTA7 (chromatin segregase YTA7)
- SRB8 (Srb8p)
- PHO23 (Pho23p)
- NRG2 (Nrg2p)
- ERT1 (Ert1p)
- PRR1 (serine/threonine protein kinase PRR1)
- NUT2 (mediator complex subunit NUT2)
- MIG3 (Mig3p)
- ESS1 (peptidylprolyl isomerase ESS1)
- SPT6 (chromatin-remodeling histone chaperone SPT6)
- HHF2 (histone H4)
- HIR1 (Hir1p)
- REG2 (protein phosphatase regulator REG2)
- ROX3 (Rox3p)
- RTF1 (RNA polymerase-associated protein)
- NUP120 (Nup120p)
- SPT10 (Spt10p)
- SPT2 (Spt2p)
- SUT2 (Sut2p)
- ROX1 (Rox1p)
- NRG1 (transcriptional regulator NRG1)
- ABF1 (DNA-binding protein ABF1)
- ISW2 (DNA translocase)
- MOT3 (Mot3p)
- BOL2 (Bol2p)
- DAT1 (Dat1p)
- NUP133 (Nup133p)
- SIN3 (transcriptional regulator SIN3)
- MED11 (Med11p)
- SPT8 (SAGA complex subunit SPT8)
- MIG1 (transcription factor MIG1)
- HOS1 (histone deacetylase)
- FHL1 (Fhl1p)

Set: GAL11
